# GABA receptor activity (GO:0016917)

Organism: Caenorhabditis elegans
Source: WormEnrichr library GO Molecular Function GeneRIF Predicted zscore
Set type: genes predicted for the term from their co-expression with genes already linked to it

Genes (200):
tbc-8, unc-64, tax-6, tmc-1, nlp-13, scd-2, jnk-1, ckr-1, gbb-2, rab-3, srsy-2, snt-4, F54G2.1, shl-1, flp-1, flp-9, twk-2, marc-5, F32B5.7, T28D6.5, T12A7.2, unc-36, tmem-132, pdfr-1, pdf-1,
unc-77, H10E21.5, nssp-70, trk-1, kin-1, glr-5, F57C7.4, dgk-3, lgc-56, jip-1, dgk-1, mgl-3, rbf-1, aex-3, lim-9, Y54G2A.26, H11E01.3, glc-3, sbt-1, gpa-7, unc-1, frm-8, T27A10.2, nlp-14, C03H5.6,
F54C9.7, aat-5, bug-1, aexr-3, nep-26, madd-4, slo-1, slo-2, cho-1, egl-21, syd-1, amt-3, gpr-158, ida-1, pitp-1, F28E10.1, daf-37, npr-18, cdka-1, exp-2, lec-3, lge-1, glb-24, npr-7, unc-17,
mec-9, cah-6, mfsd-6, K09E4.4, lron-5, ilcr-1, F19C6.3, trp-2, prhg-1, kcnl-1, klp-4, dop-5, unc-25, dyn-1, dmsr-8, ZK265.7, kvs-1, cha-1, pghm-1, dop-3, gar-1, nca-2, ptl-1, tom-1, unc-2,
twk-17, pde-1, unc-58, clip-1, unc-13, unc-18, qui-1, twk-43, ZK721.3, unc-104, lgc-39, mec-4, sul-2, rpy-1, nrsn-1, cest-19, ckr-2, nrx-1, unc-79, W05H12.1, mec-18, cal-4, DH11.5, rhgf-1, snt-1,
cab-1, dmsr-1, VM106R.1, egl-2, plc-1, nep-21, hif-1, nlp-99, F10E7.9, daf-5, ccb-1, glb-25, F20A1.4, kvs-3, Y73F8A.5, rga-6, tbc-16, tag-180, apt-9, ZC581.9, lgc-46, mec-1, npr-2, npr-3, npr-16,
ncx-4, sipa-1, unc-43, rimb-1, tyra-3, seb-3, gbb-1, drn-1, nep-11, abts-3, sol-1, unc-7, eat-4, mec-7, K02F2.5, snet-1, clh-2, lev-10, fmil-1, arcp-1, pde-4, C26D10.6, unc-10, mgl-2, unc-103,
unc-9, unc-80, acy-2, kin-2, cpna-5, mpz-1, frpr-9, dop-1, K05F1.6, cmk-1, gar-2, unc-14, camt-1, rgs-6, tpa-1, dgk-5, F21D12.3, dop-2, egl-8, pll-1, ubc-17, kcnl-3, gpcp-1, lgc-58, unc-41
